Disease: age related macular degeneration 5
Species: Xenopus tropicalis
Database: Alliance of Genome Resources disease annotations
Description: An age related macular degeneration onferred by heterozygous mutation in the ERCC6 gene on chromosome 10q11.
Identifier: DOID:0110028
Synonyms: ARMD5
Parent terms: is a age related macular degeneration
Evidence codes: IEA electronic annotation

Associated genes (1):
- ercc6 (excision repair cross-complementation group 6): implicated via orthology, IEA based on ERCC6 (Hsa)
